ZNF93 (Homo sapiens): relations recorded in curated interaction databases

ZNF93 interacts with ARHGAP24 (BioGRID) [PMID 36168627]; CGAS (BioGRID) [PMID 30471916]; FBL (IntAct/BioGRID) [PMID 26186194, 28514442, 33961781]; PRNP (BioGRID) [PMID 36543142]; TRIM28 (BioGRID) [PMID 31289231, 36341546].